Factor: Zscan4c (zinc finger and SCAN domain containing 4C)
Species: Mus musculus
Database: ChIP-Atlas target genes
Method: ChIP-seq peaks within 1 kb of the transcription start site, averaged over public experiments; at most 1,000 genes are listed

Genes ranked by mean peak score (1000):
Rnf166, Ctu2, Srrd, Hps4, Man1b1, Btbd9, Tinf2, Rrp1, Ilrun, Polr1has, Polr1h, Arih1, Heca, Ranbp2, Galnt11, Vps37b, Esyt2, Zbtb21, Plaa, Sphk2, Rpl18, Ing3, Zgrf1, Larp7, Ccnt1,
Braf, Map1lc3a, Bloc1s4, Saraf, Zfpl1, Cdca5, Mvk, Mmab, Ppig, Csnk1d, Med20, Gm20517, Bysl, Rps7, Rnf44, Senp2, Rap2a, Ift172, Homer1, Gga1, Usp2, Ralgapa1, Rad23a, Slc35e1, Tmem198,
Chpf, Zscan4c, Elovl5, Lekr1, Cdk11b, Tbl3, Ddx49, Cope, Stk38l, Pskh1, Aasdh, Josd2, Ell2, Rpl13, Ssu72, Trmt2a, Ranbp1, H4c1, H3c1, Magohb, Josd1, Pak1, Nup214, Atp5f1d, Tmub2,
Pmvk, Rnf113a2, Spag4, Pop4, Pigg, Napa, Polr1f, Clasp2, Mrpl4, Rnps1, BC031181, Mettl25b, Isg20l2, Ube2h, Dynlt2a2, Dynlt2a3, Ermardl2, Sfi1, Pak1ip1, Med31, 4930563E22Rik, Slc25a3, Purb, Tex14, Rad51c,
Rbm18, Mrrf, Sult4a1, Rpl9, Lias, Rrm1, Tfip11, Cdc14b, Opa3, Srsf11, Dnajc30, Bud23, Zfp593, Usp36, Tpm4, S1pr2, Ocel1, Loxl3, Dok1, Tcte3, Clcn3, Ddx39b, Ermardl1, Nup133, Eprs1,
Rpl11, Gtf2h3, Eif2b1, Nol8, Garin5a, Emc10, Cenpp, Csnk1g2, Lrrc40, Sar1a, Rheb, Sde2, Noc4l, Ddx51, Fancd2, Emc3, Zfand2a, Anapc10, Abce1, Rpl27, Rpl10a, Rfx1, Rps29, Zfp438, Rpl32,
Rab11b, Ankrd13c, 9430015G10Rik, Klhl12, Cdadc1, Nsun6, Arl5b, Dguok, Pgap2, Nup98, Pef1, Sf3b5, Rps8, Rpp14, Htd2, Ing4, Ncaph2, Lmf2, Sspn, Dcaf11, Ermard, Rps3a1, Mapkapk5, Nsmce3, Tpr,
Odr4, Usp38, Acad9, Phc1, Elp5, Ctdnep1, Ubr4, Smarca5, Ankrd11, Eif1, Traf4, Rpl5, BC048403, Rps15, Rpl17, Gm3667, Ndufv1, Eif3d, Zfp868, Crem, Ssna1, Anapc2, Gosr2, Impdh2, Isca1,
Kmt2a, Ap2b1, Ube2j1, Hspa4, Triap1, Gatc, Nolc1, Cwc25, Pradc1, Cct7, Atp9b, Cct4, Cpsf1, Rps14, Sugt1, Ppp2r2a, Atg5, Zfp335, Tead1, Ss18l2, Tlk2, Tpt1, Rps6, Vps52, Rps18,
Ccdc107, Rnf220, Emd, Sik1, Brca2, Rlf, Unc50, Coa5, Dus4l, Cog5, Btg2, Rps17, Rpl29, Ube2i, Rab33b, Gtpbp4, Tmem175, Galnt2, Gak, Rpl7a, Med22, Isy1, E2f3, Lrrc57, Haus2,
Rbks, Babam2, Ndrg3, Rce1, Dux, Rpl34-ps1, Rpl34, Pmaip1, Nbr1, Brca1, Tle1, Elp1, Abitram, Get1, Zswim6, Tubgcp6, Rpp38, Erdr1x, Becn1, Gpam, Uvssa, Zswim7, Ttc19, Mrpl2, Klc4,
Nup153, Mrps31, Nek1, Pcnx4, Fbxw7, Ppil4, Ggt1, Htra2, Ube4a, Sp110, Skil, Aig1, Nars2, Aptx, Ino80d, Prrc2a, Psmb2, Nr3c1, Ctcf, Mtg1, Ap1g1, Prpf38a, Orc1, Tor1aip2, Tor1aip1,
Psmd3, Coq10b, Cops8, Chmp4b, Fahd2a, Ncbp2, Ncbp2as2, C87436, Dnajb6, Blm, Ppan, Zc3h13, Snapin, Dennd6a, Pard6a, Acd, Cyp51, Cse1l, Tle4, Mthfsd, Ppp6c, Ttll5, Erg28, Mob4, Capn5,
Ctnnb1, Nop53, Ogdh, Sart3, Iscu, Xtbd1, Pafah2, Dffb, Cep104, Rbm42, Wdr4, Gne, Dhrs13, Thoc1, Ptp4a1, Mettl4, Birc2, Ppp2r5a, Impact, U2af1, Clptm1l, Zscan22, Rps3, Rpl24, Rara,
Rps15a, Bcl7a, Snapc1, Ptpn11, Rrp1b, Tle3, Dazap1, Rps20, Yme1l1, Mastl, Mbd1, Tle6, Ap5s1, Vdac3, Ddost, Tssk6, Tcf25, Ndufa13, Lemd1, Cux2, Zcwpw2, Azi2, Rpl36, Zfp637, Zfp523,
Snrpb, Pwwp2b, Nudt13, Ythdf2, Mrpl12, Tstd2, Ncbp1, Ccni, 2010109A12Rik, Sp7, Foxo3, Eif4a3, Bcl2l13, Rasal2, Nudt5, Cdc123, Cfap298, Xpnpep3, St13, Nfkb1, Dnttip1, Zfp983, Clk4, BC049762, Zranb1,
Txnl1, Mrps25, Gm2237, Eif4g1, Atxn2l, Cfap20, Atad2, Rnmt, Oxa1l, Mims1, Adpgk, Htt, Nfix, Chmp6, Lsm2, Unc5b, Rps10, Cycs, Dhx36, Rbm39, Pcbp1, Tubgcp5, Nr1d2, Notch2, Nup42,
Iba57, Zfp598, Phf12, Tex19.1, Nsun4, Ppfia1, Dhx16, Ccdc124, Banp, A130010J15Rik, Zfp617, Dcaf10, Fbxo33, Fbxo42, Ddx23, Xab2, Rpl8, Pet100, Pdik1l, Scamp5, Ehmt1, Aco1, Ilf3, Rpl26, Nob1,
Uspl1, Znhit2, Ctnna1, Taf9, Rad17, Pxk, Birc5, Ak6, Nedd8, Gmpr2, Calm1, Lyset, Moap1, Elf2, Trp53inp2, Rpl23, Rad54l2, Dync1i2, Ppm1a, Abcg2, Tpm1, Lig4, Abhd13, Ptk2, Dgat1,
Rnf14, Usp20, Ndel1, Cct8, BC005624, Denr, Atg16l1, Ndufs7, Mmachc, Ccdc163, Usp30, Atp5po, Naa40, Maneal, Tzmp1, Myl6, Guf1, Efcab14, Srp19, Oxct1, Leng9, Kif15, Kcnh1, 1110059G10Rik, Tra2a,
Tmem245, Prcc, Mapk14, Anapc11, Alyref, Usp48, Parp6, Zfp87, Tssc4, Lamp1, Gnb1l, Atxn7l3b, Zfp58, Wdr75, Khdrbs1, Hmgxb4, Wdr90, Tiprl, Tamm41, Snrpc, Sbk1, Rpl21, Abcf2, Ttc13, Prx,
Duxf4, Arv1, Sema6a, Epm2a, BC003965, Rfc4, Rbm3, Atp5mc2, Txnl4a, Qtrt2, Naa12, Ccdc191, Tbc1d10b, Ppp4r3a, Nefh, Mylpf, Mycbpap, Ap1b1, Xpot, Tmem250, Pa2g4, Fitm2, Nipsnap2, Nat10, Hjurp,
A730008H23Rik, Tnrc6c, Snx5, Rab3gap2, Pip5k1c, Mgme1, B3galnt2, Vars1, D17H6S56E-5, Arl8b, Med11, Txn1, Tmf1, Slc25a31, Emc4, Timm13, Rab5if, Cab39, Ranbp3, 9530068E07Rik, Sptlc1, Polg2, Tsnax, Slc33a1, Sptbn1,
Rps2, Rpl31, Gm5784, Nudt19, Zfat, Smpd4, Kctd5, Ube2ql1, Hapln2, Atp6v0d1, Socs6, Map2k7, Eif4g3, Cnot10, Hint3, Atp2b1, Stxbp3, Gars1, Drg2, Wipi2, Slc35f1, Mapk6, Ttc14, Mmaa, Spata33,
Sgk3, Rpl6, Gtf3c1, Katnip, Cyrib, Chmp1a, Rab35, Poc5, Ccdc88a, Zfp712, Sprtn, Rubcn, Rel, Ran, Prrt4, Fyttd1, Exoc8, A830018L16Rik, Mcoln1, Klf3, Endov, Chmp7, Cherp, Tmem117, Slc35a4,
Mycl, Apbb3, Ttc1, Elavl4, Bcar3, Actr3, Tubgcp3, Snrnp70, Cenpu, Bdp1, Sh3bgr, Nop14, Ipo7, Hlcs, Grk4, Dennd1a, Trim65, Tmem106b, Ndufs3, Kbtbd4, Ccdc88c, Zbtb40, Scrib, Rmdn3, Gmppb,
Fxn, Lrba, Cipc, Sugp2, Icmt, Fam227b, Dtwd1, Dhodh, Armc6, Zkscan2, Ldb1, Rbl1, Pdpr, Mrps7, Gga3, Fzd2, Dtd2, Zfp184, Wdr53, Spata19, Mrps16, Fbxo45, Nxph3, Nelfa, Samm50,
Rack1, Mrm3, Glod4, Oxsm, Ngly1, Kank4, Eef2, Ago1, Smarce1, Hivep1, Herpud2, Gm13290, Gm13289, Gm13285, Cnr2, Slc39a13, Lipt2, Coro2a, Abca3, Abca17, Thap12, Leng8, Ndrg1, Hspg2, Epb41l4b,
Chd1l, Calm3, Zc3h18, Txndc11, Psma2, Mrpl32, Mrgprd, Kif26a, Avl9, Tomm20, Pkn3, Phip, Dst, Bend6, Vps28, Ubxn7, Twsg1, Slc38a12, Rdh14, Nat9, Msh4, Lmbr1l, Grin2d, Dnajc11, Cbl,
BC005537, Sf3b3, Fam76b, Cog4, Cep57, Tubg1, Smap2, Retreg3, Magi1, Farp1, Epg5, Dcp1a, Cdyl2, Mapre1, Pde8a, Naa16, Mtf2, Ipo9, Ikbip, D030056L22Rik, Apaf1, Tafa5, Rnf8, Rbm17, Prpf6,
Phf21b, Mrps2, Cdc25a, Zfp560, Tmed9, Sh3glb1, Ppp2ca, Nfat5, Mtmr9, Il3ra, Fbxw4, Sema7a, Psen2, Otud6b, Mfsd1, Gdpgp1, Cib1, Chpt1, Actn4, Timm22, Stxbp6, Mrpl28, Man2a2, Knl1, Hsd11b1,
Gfus, Ddhd2, Rpl35a, Rnf7, Rnf149, Pisd, Nckipsd, Mrpl39, Iqcg, Ints2, Srrm1, Ift38, 1700037C18Rik, Zpbp, Tsfm, Tarbp1, Rps24, Rev1, Pih1d2, Nkapd1, Fcho2, Ccdc171, Ttc32, Rpl12, Prrc2b,
Lrsam1, Dus1l, Yipf2, Timm29, Naf1, Mypop, Hsf1, Gorasp2, Dpf2, Bop1, Zmym6, Ttc7, Sulf2, Spred2, Magoh, Dus2, Dhx15, Ddx28, Cs, Cntnap4, Whr1, Rpl15, Rasa1, Nkiras1, Dxo,
Syt7, Snx18, Pdrg1, Mtmr10, Clmn, Anapc7, Zbtb44, Tarbp2, Taf13, Rad23b, Pim3, Nup205, Mrps18c, Mdn1, Lgals6, Helq, Bbx, Uqcrc1, Psip1, Jrk, Fbxl22, Ctdspl, Thrap3, Smg9, Phyhipl,
Tdg, Aatf, Mrps35, Daxx, Camsap2, B3glct, Rps12, Nsmce4a, Styxl1, Rab23, Psmc6, Nae1, Mdh2, Ca7, Iqch, Drg1, Aagab, Zfp236, Tuft1, Tubd1, Ttll12, Tmprss9, Tfdp1, Rps6kb1, Rmnd1,
Polr2e, Plcb1, Idua, Gmnn, Gmcl1, Gm10509, Dhx32, Dgkq, Copg1, Bola3, Dcph1, Zc3h14, Vps13b, Tsc22d2, Spg11, Dusp8, Crebl2, Cog6, Rwdd1, Pttg1ip, Zfp623, Ube3d, Sertad2, Hdgf, Gm13288,
Pabir1, Elavl2, Plekhg4, Med23, Trib1, Invs, Erp44, Ctc1, Atrn, Rilp, Ifrd1, Fyco1, Egr4, D3Ertd751e, Cdk20, Adnp, Chlsn, Zfp341, Ubac2, Tuba1b, Tmem39a, Jag2, Ikzf1, Fam220a, Ints15,
Csgalnact2, Cc2d1a, Bpifb2, Brme1, Zdbf2, Xxylt1, Sugp1, Srsf9, Rnf185, Ark2c, Meaf6, Mau2, Epc1, Cep78, Zbtb7c, Wdfy2, Vgll4, Uchl5, Stx16, Ro60, Pabpc1, Cmpk2, Trim67, Otud7a, Lrrc47,
Dtwd2, Cdc73, Cdc34, Carmil1, Btbd8, Atp6v0c, Tcf20, Rpl14, Gtf2f2, Fam91a1, Atf4, Tfg, Sh3bp5, Npm1, Dmrt3, Ankrd46, Usp13, Sfr1, Sema3c, Seh1l, Rrs1, Psph, Prmt9, Pm20d2, Nptx2,
Naca, Msra, Itpk1, Gm13276, Cct6a, Rpl35, Lsm11, Fbxl14, Cdc16, Bsn, Zfp532, Spag9, Skida1, Rgl2, Nudt9, Npat, Krr1, Fmc1, Cenps, Birc6, Atm, Ahctf1, Abraxas2, Xylt2, Ubc
